Organism: Homo sapiens
Source: CellMarker 2.0
Tissue: Bone marrow
Condition: Multiple Myeloma

Marker genes (2):
- CD38 (CD38 molecule): review (PMID 35017721)
- SDC1 (syndecan 1): reported as CD138; review (PMID 35017721)

Cell type: Plasma cell, Bone marrow, Multiple Myeloma
Cell Ontology: CL:0000786
Papers: Single-cell profiling of tumour evolution in multiple myeloma - opportunities for precision medicine. Nature reviews. Clinical oncology 2022 (PMID 35017721)
